hsa-miR-23a-3p (part 2 of 3)
Homo sapiens, DIANA-TarBase v9

Targets supported by HITS-CLIP, continued:
RTN4RL1, RTRAF, RUBCN, RUNX1T1, RUSC2, RWDD2A, RYBP, RYR1, RYR2, S1PR5, SACK1B, SACK1D, SACK1H, SAFB2, SALL4, SAMD9, SAMHD1, SAMM50, SANBR, SAP30BP, SART1, SATB1, SATB2, SCAF11, SCAF4,
SCAMP1, SCAMP4, SCAPER, SCARA5, SCFD1, SCFD2, SCG5, SCIN, SCML1, SCN1A, SCN4B, SCPEP1, SCRN3, SCYL2, SCYL3, SDAD1, SDC2, SDC3, SDCBP, SDF2L1, SDF4, SDHA, SDHAF2, SDK2, SEC11C,
SEC14L2, SEC22A, SEC22B, SEC23B, SEC31A, SEC61B, SEC62, SEC63, SEH1L, SELENBP1, SELENON, SELENOP, SEMA3C, SEMA3G, SEMA4G, SENP1, SENP2, SEPHS2, SEPT5-GP1BB, SEPTIN3, SEPTIN4, SEPTIN5, SERP1, SERPINB1, SERPINE2,
SERPINI1, SESTD1, SETDB1, SETDB2, SEZ6, SEZ6L, SF1, SF3A2, SF3A3, SF3B1, SFMBT1, SFR1, SFRP1, SFT2D1, SFXN2, SGIP1, SGK3, SGMS2, SGO2, SGSM2, SGTB, SH3BGR, SH3BP5, SH3GL2, SH3GLB1,
SHANK1, SHANK2, SHC3, SHC4, SHF, SHISA2, SHISA5, SHROOM1, SIAH2, SIDT1, SIDT2, SIGLEC9, SIK2, SIMC1, SIPA1L1, SIRAL1, SIRT1, SIRT5, SIX1, SIX2, SLC12A4, SLC12A5, SLC15A4, SLC16A10, SLC16A14,
SLC16A6, SLC16A7, SLC16A9, SLC17A5, SLC17A6, SLC17A7, SLC17A9, SLC18B1, SLC19A1, SLC1A2, SLC22A23, SLC24A2, SLC25A13, SLC25A17, SLC25A27, SLC25A28, SLC25A30, SLC26A2, SLC27A4, SLC29A1, SLC30A1, SLC30A6, SLC30A9, SLC33A1, SLC35B4,
SLC35C1, SLC35D2, SLC35D2-HSD17B3, SLC35F1, SLC35F2, SLC35G2, SLC36A4, SLC37A1, SLC40A1, SLC41A2, SLC41A3, SLC43A3, SLC4A10, SLC4A8, SLC5A1, SLC6A1, SLC6A11, SLC6A12, SLC6A17, SLC6A7, SLC6A8, SLC7A14, SLC7A6, SLC8A3, SLC9A2,
SLC9A6, SLCO2A1, SLCO3A1, SLCO4A1, SLCO4C1, SLCO5A1, SLIT1, SLIT2, SLIT3, SLITRK4, SLMAP, SLN, SLU7, SMAD1, SMAP1, SMARCAD1, SMARCB1, SMARCD1, SMARCD3, SMARCE1, SMCO4, SMDT1, SMG6, SMIM10L1, SMIM11,
SMIM13, SMIM14, SMIM3, SMIM30, SMIM43, SMNDC1, SMOC2, SMPD1, SMURF1, SNAI1, SNAI2, SNAPC1, SNAPC3, SNPH, SNRNP48, SNTG1, SNW1, SNX19, SNX24, SNX25, SNX29, SNX6, SNX8, SOAT1, SOCS5,
SOCS6, SORBS1, SORCS2, SORT1, SOX11, SOX13, SOX5, SOX6, SP140L, SP2, SPAG7, SPARC, SPAST, SPATA31H1, SPATA6, SPATA7, SPCS3, SPECC1L-ADORA2A, SPEF2, SPG11, SPG21, SPG7, SPHK2, SPHKAP, SPIDR,
SPIN1, SPIN4, SPOCD1, SPOCK2, SPOCK3, SPON1, SPOUT1, SPRED2, SPRYD7, SPSB4, SPTAN1, SPTB, SPTBN2, SPTLC3, SPTSSA, SPTSSB, SQOR, SRA1, SREK1, SREK1IP1, SRGAP2, SRGAP3, SRP54, SRR, SRRD,
SRRM4, SRSF12, SRSF3, SRSF7, SRSF8, SS18L2, SSBP1, SSBP2, SSR4, SSU72, ST13, ST18, ST3GAL6, ST6GALNAC1, ST6GALNAC2, ST8SIA2, ST8SIA3, ST8SIA6, STAB1, STAG1, STAMBP, STARD3, STARD3NL, STAT1, STAT5A,
STAU2, STC1, STIM1, STK10, STK24, STOML2, STON2, STRIP2, STRN3, STT3B, STX16, STX1A, STX1B, STX2, STX5, STX7, STXBP1, STXBP4, STXBP5L, STXBP6, STYK1, SULF2, SULT1C4, SUMO1, SUPT7L,
SUPV3L1, SUSD5, SUV39H1, SUV39H2, SV2B, SV2C, SVEP1, SVIL, SVOP, SWAP70, SWI5, SYAP1, SYN3, SYNGR2, SYNJ1, SYNJ2BP-COX16, SYNM, SYNPR, SYS1-DBNDD2, SYT1, SYT11, SYT13, SYT14, SYT16, SYT6,
SYTL2, TAB3, TACR1, TADA1, TAF11L11, TAF2, TALDO1, TAMM41, TANC2, TAP2, TARBP1, TAS2R4, TAX1BP1, TBC1D1, TBC1D14, TBC1D15, TBC1D16, TBC1D25, TBC1D31, TBC1D32, TBC1D8B, TBC1D9, TBCB, TBCE, TBCEL,
TBCK, TBK1, TBL1X, TC2N, TCAF1, TCAP, TCEA3, TCEAL5, TCEAL7, TCEAL8, TCEAL9, TCF12, TCFL5, TCN2, TCP11L2, TCTN2, TDP1, TDP2, TDRD3, TDRD7, TECPR2, TEF, TEKT1, TENM1, TENM2,
TENM3, TENM4, TENT4A, TET1, TFAP2A, TFCP2, TFPI, TGFA, TGFBI, TGFBR1, TGFBR3, TGIF2-RAB5IF, THAP12, THAP2, THBS2, THBS3, THNSL2, THRB, THSD7A, THUMPD3, THY1, THYN1, TIA1, TIAM2, TIGD7,
TIMCC, TIMM10, TIMM8A, TIMP4, TIPARP, TIPRL, TIRAP, TLE3, TLE4, TM2D3, TM9SF2, TMA16, TMED2, TMED5, TMED8, TMEFF2, TMEM108, TMEM109, TMEM11, TMEM115, TMEM125, TMEM126A, TMEM128, TMEM132D, TMEM135,
TMEM144, TMEM150C, TMEM151B, TMEM161A, TMEM163, TMEM168, TMEM169, TMEM170B, TMEM175, TMEM234, TMEM237, TMEM242, TMEM248, TMEM263, TMEM268, TMEM35A, TMEM38B, TMEM41B, TMEM59, TMEM59L, TMEM63A, TMEM69, TMEM87B, TMEM8B, TMEM91,
TMLHE, TMOD1, TMOD2, TMPPE, TMT1A, TMTC1, TMUB2, TMX2, TMX2-CTNND1, TMX4, TNFRSF11A, TNFRSF18, TNFRSF6B, TNR, TOE1, TOM1L1, TOM1L2, TOMM22, TOMM5, TOP1, TOPBP1, TOR1A, TOR1B, TOX, TOX4,
TP53BP2, TP53INP1, TP53INP2, TPGS2, TPP1, TPP2, TPST1, TPTE, TPTEP2-CSNK1E, TPX2, TRA2A, TRAFD1, TRAK1, TRAP1, TRAPPC11, TRAPPC13, TRAPPC9, TREM1, TRHDE, TRIM11, TRIM2, TRIM21, TRIM23, TRIM67, TRIM9,
TRIOBP, TRIP13, TRIP4, TRMT1, TRMT10A, TRMT11, TRMT1L, TRMT61B, TRNT1, TRO, TRPC4, TRPC5, TRPM6, TRPM7, TSC22D1, TSEN34, TSHZ1, TSLIG1, TSLIG2, TSLIG3A, TSNARE1, TSNAX-DISC1, TSPAN1, TSPAN14, TSPAN17,
TSPAN2, TSPAN9, TSPEAR, TSPYL5, TTBK1, TTBK2, TTC1, TTC12, TTC17, TTC19, TTC21B, TTC28, TTC3, TTC39B, TTC4, TTC7B, TTC8, TTI1, TTK, TTLL5, TTLL7, TTR, TTYH1, TUBA1A, TUBA4B,
TUBD1, TUBGCP2, TUBGCP4, TUT4, TUT7, TVP23C-CDRT4, TWF1, TWF2, TWNK, TWSG1, TXN, TXNDC11, TXNDC15, TXNDC16, TXNDC9, TYRO3, TYW1, U2SURP, UBA3, UBALD1, UBAP1, UBAP2, UBE2D3, UBE2D4, UBE2G1,
UBE2G2, UBE2L5, UBE2M, UBE2Q2, UBE2T, UBE2V1, UBE3A, UBE3C, UBE4A, UBE4B, UBFD1, UBL3, UBLCP1, UBP1, UBR2, UBTD2, UBXN2B, UCK1, UCP2, UEVLD, UFM1, UGGT1, UGP2, UGT3A2, UHRF2,
UIMC1, ULK2, UNC13A, UNC13C, UNC45A, UNC45B, UNC5A, UNC5CL, UNC79, UNC80, UPRT, UQCC1, UQCR10, UQCRB, URB2, URI1, USF2, USH2A, USP1, USP14, USP16, USP19, USP2, USP24, USP25,
USP27X, USP28, USP31, USP35, USP4, USP45, USP46, USP47, USP48, USP49, USP6NL, USPL1, UTP14A, UTP14C, UTP15, UTP6, UTRN, UVSSA, UXT, VAC14, VAMP1, VAMP2, VAMP5, VAMP8, VANGL1,
VANGL2, VAT1L, VCAM1, VCAN, VCPKMT, VEZT, VIP, VIPR1, VKORC1, VLDLR, VMP1, VPS13A, VPS13D, VPS16, VPS25, VPS26A, VPS29, VPS36, VPS37A, VPS41, VPS45, VPS50, VPS53, VPS8, VSIR,
VSTM2B, VTA1, VTCN1, VTI1A, VWA2, VWC2L, VWDE, VWF, WAPL, WARS1, WARS2, WASF1, WASF3, WBP1, WBP11, WBP4, WDFY1, WDFY2, WDFY3, WDFY4, WDHD1, WDR17, WDR19, WDR36, WDR47,
WDR48, WDR62, WDR7, WDR70, WDR83, WDR97, WFDC10A, WFS1, WHAMM, WIPF1, WIPF3, WNK2, WNK3, WNT3, WNT5A, WRAP73, WRN, WRNIP1, WSB1, WSCD1, WSCD2, WTAP, WWC1, WWC2, WWC3,
WWP1, WWP2, WWTR1, XBP1, XIAP, XIRP1, XIRP2, XK, XPNPEP3, XPO6, XPR1, XRCC1, XRCC5, XRN1, XRN2, YAF2, YEATS2, YEATS4, YIPF1, YKT6, YPEL2, YTHDC2, YWHAH, YY1AP1, YY2,
ZBTB11, ZBTB16, ZBTB21, ZBTB26, ZBTB4, ZBTB43, ZBTB44, ZBTB47, ZBTB48, ZBTB5, ZBTB6, ZBTB8A, ZBTB9, ZC2HC1A, ZC3H11A, ZC3H13, ZC3H14, ZC3H15, ZC3H6, ZC3H7B, ZC3HC1, ZC4H2, ZCCHC12, ZCCHC17, ZCCHC2,
ZCCHC3, ZCCHC7, ZCCHC9, ZCRB1, ZDBF2, ZDHHC13, ZDHHC16, ZDHHC23, ZDHHC5, ZFAND2B, ZFP1, ZFP14, ZFP2, ZFP28, ZFP3, ZFP64, ZFP69, ZFP82, ZFY, ZFYVE16, ZFYVE21, ZGRF1, ZIC2, ZIC4, ZIM2,
ZKSCAN8, ZKSCAN8P1, ZMAT4, ZMYM1, ZMYM4, ZMYM5, ZMYND11, ZMYND8, ZNF10, ZNF101, ZNF114, ZNF132, ZNF133, ZNF14, ZNF142, ZNF143, ZNF148, ZNF154, ZNF157, ZNF160, ZNF17, ZNF177, ZNF182, ZNF184, ZNF189,
ZNF202, ZNF211, ZNF214, ZNF215, ZNF22, ZNF222, ZNF223, ZNF225, ZNF23, ZNF230, ZNF233, ZNF239, ZNF25, ZNF256, ZNF26, ZNF260, ZNF263, ZNF264, ZNF268, ZNF276, ZNF280D, ZNF283, ZNF284, ZNF287, ZNF3,
ZNF30, ZNF300, ZNF304, ZNF319, ZNF32, ZNF326, ZNF329, ZNF334, ZNF337, ZNF34, ZNF35, ZNF350, ZNF354A, ZNF354C, ZNF358, ZNF367, ZNF382, ZNF384, ZNF385A, ZNF398, ZNF407, ZNF418, ZNF420, ZNF423, ZNF429,
ZNF436, ZNF441, ZNF45, ZNF454, ZNF461, ZNF467, ZNF469, ZNF471, ZNF479, ZNF48, ZNF485, ZNF487, ZNF492, ZNF501, ZNF502, ZNF510, ZNF514, ZNF516, ZNF521, ZNF528, ZNF530, ZNF540, ZNF543, ZNF546, ZNF554,
ZNF555, ZNF556, ZNF557, ZNF559-ZNF177, ZNF562, ZNF568, ZNF571, ZNF572, ZNF573, ZNF579, ZNF584, ZNF594, ZNF605, ZNF606, ZNF610, ZNF611, ZNF616, ZNF620, ZNF624, ZNF625-ZNF20, ZNF639, ZNF644, ZNF654, ZNF662, ZNF667,
ZNF669, ZNF671, ZNF676, ZNF679, ZNF682, ZNF687, ZNF696, ZNF697, ZNF699, ZNF709, ZNF710, ZNF722, ZNF736, ZNF75A, ZNF766, ZNF768, ZNF776, ZNF780A, ZNF79, ZNF790, ZNF792, ZNF799, ZNF804A, ZNF808, ZNF813,
ZNF816, ZNF816-ZNF321P, ZNF829, ZNF836, ZNF839, ZNF84, ZNF841, ZNF844, ZNF845, ZNF860, ZNF862, ZNF875, ZNF879, ZNF880, ZNF883, ZNF888, ZNF891, ZNHIT6, ZRANB3, ZSCAN16, ZSCAN20, ZSCAN23, ZSCAN25, ZSCAN26, ZSCAN32,
ZUP1, ZXDB, ZZZ3

Targets supported by HITS-CLIP, Luciferase Reporter Assay (1):
- LAMP1 (lysosome associated membrane protein 1)

Targets supported by HITS-CLIP, Luciferase Reporter Assay, PAR-CLIP (2):
CXCL12, SPRY2

Targets supported by HITS-CLIP, Luciferase Reporter Assay, PAR-CLIP, Western Blot (1):
PTPN11

Targets supported by HITS-CLIP, Luciferase Reporter Assay, PAR-CLIP, Western Blot, qPCR (1):
- APAF1 (apoptotic peptidase activating factor 1)

Targets supported by HITS-CLIP, PAR-CLIP (1684):
A2M, AAMP, AARS1, ABCA1, ABCA2, ABCC5, ABCF1, ABCF2, ABHD17B, ABHD18, ABI2, ABRAXAS2, ACACA, ACAT1, ACBD6, ACD, ACLY, ACSL3, ACTB, ACTG1, ACTR1A, ACTR2, ACTR3, ADAM10, ADAR,
ADCY9, ADD1, ADD3, ADGRG6, ADGRL2, ADIPOR2, ADNP2, AFF4, AFG3L2, AGO1, AGO3, AGPAT3, AGRN, AHCTF1, AHCY, AIFM2, AKAP13, AKAP9, AKIRIN1, AKT1, ALDH18A1, ALDH1A3, ALG2, AMBRA1, AMMECR1L,
AMOTL1, AMPD2, ANKH, ANKHD1-EIF4EBP3, ANKLE2, ANKRD10, ANKRD11, ANKRD12, ANKRD13A, ANKRD17, ANKRD27, ANKRD28, ANKRD40, ANKRD50, ANO3, ANP32B, ANP32E, ANXA2, ANXA7, AP1B1, AP1G1, AP1S2, AP2B1, AP2M1, AP3B1,
AP3M1, AP3S2, APC, APEX1, APLP2, APP, ARF1, ARF3, ARFGEF1, ARFGEF3, ARHGAP11A, ARHGAP12, ARHGAP26, ARHGAP27, ARHGAP29, ARHGAP35, ARHGAP5, ARHGEF10, ARHGEF7, ARID1A, ARID1B, ARID3A, ARIH1, ARIH2, ARK2N,
ARL2, ARL5B, ARL8B, ARMC1, ARPC1A, ARPP19, ARRB2, ASAP1, ASF1A, ASH1L, ASNS, ASNSD1, ASPH, ASPHD1, ASPM, ASTN1, ATF1, ATF2, ATF6, ATF7IP, ATM, ATN1, ATP11A, ATP11C, ATP1A1,
ATP1B3, ATP2A2, ATP2B4, ATP6V0B, ATP6V1C1, ATRX, ATXN1, ATXN1L, AURKA, AVL9, BABAM2, BAG1, BAG6, BAHD1, BAP1, BARD1, BASP1, BAZ1A, BAZ1B, BAZ2B, BCAM, BCAP31, BCAS3, BCAT1, BCL2L1,
BCL2L13, BCL2L2, BCL9, BCL9L, BCOR, BDH1, BDP1, BECN1, BFAR, BICRA, BLM, BLTP1, BLTP3A, BLTP3B, BMI1, BMP2K, BMP4, BMS1, BNIP2, BNIP3L, BPNT2, BRAP, BRCA2, BRIP1, BRPF3,
BRWD1, BTAF1, BTBD3, BTBD7, BYSL, C11orf24, C18orf32, C18orf54, C19orf12, C21orf58, C6orf62, CAB39, CACUL1, CACYBP, CALD1, CALM2, CALU, CAMLG, CAMSAP1, CAMTA2, CAND1, CANT1, CANX, CAPRIN1, CAPZB,
CARM1, CASC3, CASP3, CASP7, CAV1, CBFA2T2, CBLL1, CBX3, CBX5, CCAR1, CCAR2, CCDC117, CCDC126, CCDC88A, CCNC, CCNE2, CCNG1, CCNI, CCNL1, CCNL2, CCNT1, CD274, CD276, CD2AP, CD63,
CD81, CDC123, CDC23, CDC34, CDC5L, CDCA4, CDCA7, CDH2, CDK13, CDK5R1, CDK5RAP1, CDK9, CDYL, CELF1, CELSR2, CEMIP2, CENPF, CEP192, CEP350, CEP57, CERS2, CFAP20, CGGBP1, CHD2, CHD4,
CHD5, CHD6, CHD7, CHD8, CHD9, CHMP2B, CHPF, CHST10, CHTF8, CILK1, CISD1, CITED2, CKAP2, CKAP5, CLASP2, CLCN3, CLDND1, CLINT1, CLK1, CLK2, CLK3, CLMN, CLPB, CLSTN1, CLTB,
CLUH, CMIP, CMTR2, CMYA5, CNBP, CNOT1, CNOT12, CNOT2, CNOT6, CNOT7, CNOT9, COG3, COG5, COG8, COL1A2, COLEC12, COPB2, COQ8A, CORO1C, COX15, CPEB4, CPNE1, CPNE3, CPS1, CPSF1,
CPSF7, CREB1, CREB3L2, CREBBP, CREBRF, CRLF3, CRTAP, CRTC3, CRYBG3, CSF1, CSNK1E, CSNK1G1, CSNK1G3, CSNK2A1, CSNK2A2, CSRNP2, CSRP1, CTBS, CTCF, CTDSPL, CTNND1, CTPS1, CTR9, CTSL, CUL1,
CUL2, CUL5, CUX1, CWC22, CXADR, CXorf38, CXXC1, CXXC4, CYFIP2, CYLD, CYRIB, DAZAP1, DBNL, DBR1, DBT, DCAF1, DCAF11, DCAF12, DCK, DCLK1, DCLRE1A, DCP1A, DCTD, DCTN4, DCTN5,
DCUN1D3, DCUN1D4, DDA1, DDAH1, DDX17, DDX18, DDX23, DDX24, DDX31, DDX39B, DDX47, DDX5, DDX54, DDX6, DECR1, DENND2D, DENND5A, DENND5B, DEPDC1, DERL2, DGCR8, DGKH, DHCR24, DHX15, DHX33,
DHX57, DIAPH1, DICER1, DIDO1, DIP2B, DKK1, DLG3, DLX2, DMAC2, DMPK, DMWD, DNAJA3, DNAJB11, DNAJB14, DNAJB5, DNAJC12, DNAJC21, DNHD1, DOC2B, DOCK3, DOCK4, DOCK5, DPF2, DSC2, DST,
DUSP16, DVL1, DVL3, DXO, DYNC1LI1, DYNLL1, DYNLL2, DYRK1A, E2F4, E2F7, E2F8, ECH1, ECSIT, EDF1, EEA1, EEF1AKMT4-ECE2, EFNA3, EFNA5, EGFR, EHMT2, EID1, EIF2A, EIF2AK1, EIF2S1, EIF3B,
EIF3D, EIF3E, EIF3G, EIF3J, EIF4A1, EIF4A2, EIF4E3, EIF4G2, EIF4G3, EIF4H, EIF5, EIF5B, ELAVL1, ELAVL2, ELK3, ELL2, ELOF1, ELOVL5, EMC7, EMP2, ENDOD1, ENSG00000111780, ENSG00000251357, ENSG00000268533, ENSG00000285404,
ENY2, EOGT, EPC1, EPDR1, EPM2AIP1, ERBB2, ERBB3, ERBIN, ERC1, ERI2, ERO1A, ESYT1, ETFA, ETNK1, ETV3, ETV5, EXO1, EXOC1, EXOC6, EXOC7, EXOC8, EXT1, EXTL3, EZH2, F2RL1,
F3, FAF1, FAM117B, FAM120B, FAM135A, FAM171A1, FAM171B, FAM222B, FAM53B, FAR1, FASTKD1, FASTKD2, FAT1, FBL, FBN1, FBN3, FBXL19, FBXO10, FBXO28, FBXO32, FBXO45, FBXW11, FBXW2, FBXW7, FDFT1,
FDPS, FERRY3, FEZ2, FGD6, FGFR1, FGFRL1, FIP1L1, FIZ1, FKBP3, FKBP9, FLCN, FMR1, FNDC3A, FNDC3B, FOXJ3, FOXN2, FRA10AC1, FSTL5, FUBP1, FUBP3, FUCA1, FUT8, FZD6, G3BP1, G3BP2,
GABBR1, GALNT1, GAN, GANAB, GAPVD1, GAREM1, GARS1, GATAD2A, GATAD2B, GATC, GBF1, GCC2, GCLM, GCN1, GCNT4, GEMIN5, GET3, GFOD1, GGA3, GGNBP2, GHITM, GID8, GLCE, GLUD1, GLUD2,
GM2A, GMEB2, GMFB, GMNN, GNA13, GNAI2, GNL1, GNL3, GNL3L, GNPNAT1, GOLGA3, GOLGB1, GOLT1B, GPAT4, GPATCH2, GPBP1, GPD2, GPR107, GPR158, GPSM2, GPT2, GRB10, GREM1, GREM2, GRK2,
GRN, GSK3B, GSKIP, GSR, GTF2A1, GTF2B, GTF2E1, GTF2E2, GTF3C3, GTPBP4, GTSE1, GUCY1A2, GUSB, H6PD, HARS2, HAT1, HDLBP, HEATR5A, HEBP2, HELB, HELZ, HERC1, HES1, HEYL, HIP1,
HIPK1, HIVEP1, HK1, HK2, HLTF, HMG20B, HMGA2, HMGCS1, HMGN4, HMGXB4, HMOX2, HNRNPC, HNRNPDL, HNRNPF, HNRNPH3, HNRNPK, HNRNPM, HNRNPR, HNRNPUL1, HOXC11, HP1BP3, HS6ST2, HSDL1, HSDL2, HSP90AB1,
HSP90B1, HSPA12A, HSPA4L, HSPD1, HSPG2, HTT, HUWE1, HYCC2, HYPK, ICE1, IDH1, IDI1, IER2, IFI16, IFI30, IFI44L, IFIT2, IFITM10, IFNAR1, IFNAR2, IFRD2, IGF2R, IGSF8, IK, IKZF4,
IL1A, IL6R, IL6ST, ILDR1, ILF2, IMP4, INCENP, INO80D, INPP4A, INSIG2, INSR, INTS14, IP6K1, IP6K2, IPCEF1, IPO5, IQGAP3, IQSEC2, IRF2, IRF6, IRS1, ITGA5, ITGA6, ITGB1BP2, ITGB5,
ITGB8, ITM2C, ITPR3, ITPRID2, ITSN2, IVNS1ABP, JOSD1, KANSL1, KAT5, KAT6A, KAT6B, KBTBD2, KBTBD6, KCNAB2, KCNH1, KCNK5, KCTD3, KCTD8, KDM1A, KDM2B, KDSR, KIAA1217, KIAA1958, KIDINS220, KIF13A,
KIF18B, KIF1A, KIF1B, KIF1C, KIF21B, KIF2C, KIF3B, KLC2, KLF10, KLHDC10, KLHL12, KLHL13, KLHL15, KLHL36, KLHL8, KLHL9, KMT2C, KMT5B, KPNA1, KPNA5, KPNA6, KRIT1, KRR1, KSR1, LAMA1,
LAMB1, LAMB3, LAMC2, LARP1, LARP4, LARP4B, LASP1, LBR, LCMT1, LCOR, LDHA, LDLR, LDLRAD3, LEMD2, LENG8, LGMN, LHFPL2, LHFPL4, LIMA1, LIN7C, LIPM, LIPT2, LMNB1, LMO3, LMTK2,
LNPEP, LNX2, LPL, LPP, LRCH1, LRP1, LRP12, LRP6, LRRC42, LRRC58, LRRC8A, LRRK2, LSM14A, LTV1, LUC7L2, LUC7L3, LYST, MACROH2A1, MAD2L1BP, MAF1, MAGED1, MAGOHB, MAK16, MANF, MAP1S,
MAP3K2, MAP3K20, MAP3K21, MAP3K3, MAP3K5, MAP4, MAP4K3, MAP4K4, MAP7D1, MAPK1, MAPK8, MAPK8IP3, MAPRE1, MARK2, MAST1, MAT2B, MATN2, MBD2, MBNL3, MBTPS1, MCL1, MCM3, MCM7, MCRS1, MDC1,
MDK, MDN1, MED13L, MEF2D, MEGF9, MEPCE, MET, METTL16, MFF, MFSD6, MGA, MICAL3, MID2, MIDEAS, MIEF1, MIER1, MITF, MKLN1, MLF2, MLST8, MMADHC, MOGS, MORF4L2, MOSPD1, MPDZ,
MPRIP, MRPL10, MRPL35, MRPL4, MRPL44, MRPL47, MRPS35, MRPS5, MRTFB, MSH6, MSL2, MSMO1, MT1E, MTA2, MTCL1, MTCL2, MTF1, MTF2, MTHFD1, MTHFD2, MTIF2, MTMR4, MTMR9, MTOR, MTPN,
MTRR, MTUS1, MTX3, MUL1, MVD, MYADM, MYBPC1, MYCBP2, MYH10, MYH9, MYL12B, MYL6, MYLK, MYNN, MYO18A, MYO1E, MYO3A, MYO5A, MYO9A, NAA10, NAA15, NAA50, NAB1, NACC1, NACC2,
NADK, NAP1L1, NAP1L2, NAP1L4, NARF, NASP, NAV1, NCAPH, NCK1, NCOA2, NCOA3, NCOA6, NDC1, NDFIP1, NDFIP2, NDUFA7, NDUFA9, NDUFB5, NDUFS1, NDUFV1, NEFL, NEK6, NEMP1, NES, NET1,
NFAT5, NFATC3, NFIA, NFIX, NFKBIB, NFX1, NHERF2, NHLRC3, NHP2, NIN, NIPAL2, NIPBL, NISCH, NLE1, NLGN2, NLN, NME6, NOC2L, NONO, NOP2, NOP56, NOP9, NOS1AP, NOTCH3, NPAT,
NPEPPS, NQO2, NR2C2, NR3C1, NRBP1, NRDC, NRIP1, NSD1, NSD2, NSD3, NT5DC2, NUB1, NUBP1, NUDCD3, NUDT3, NUMBL, NUP107, NUP153, NUP188, NUP205, NUP214, NUP98, OAZ3, ODC1, OLFM1,
ORC4, ORMDL1, OS9, OSBPL8, OSER1, OTUD7B, PABIR2, PABPC3, PACSIN2, PAFAH1B1, PAIP2, PAK1, PAK2, PALM2AKAP2, PALS2, PAN2, PANK2, PAPOLA, PAQR3, PATL1, PAX9, PAXBP1, PBRM1, PBX2, PCBP1,
PCBP2, PCDH7, PCM1, PCMTD2, PCNP, PCNX4, PDCD6, PDCD7, PDE12, PDE4B, PDE7A, PDE8B, PDIA4, PDXDC1, PDZD8, PEBP1, PEG10, PELO, PEX26, PGK1, PGPEP1, PGRMC1, PHB2, PHC3, PHF10,
PHF14, PHF20, PHF20L1, PHF6, PHGDH, PHLDA1, PHTF2, PI4KB, PIAS4, PIEZO1, PIGK, PIGW, PIK3CA, PIK3R1, PIK3R2, PIK3R3, PIK3R4, PINK1, PIP4K2B, PIP4P1, PITPNA, PKM, PLAGL2, PLAU, PLBD2,
PLCB1, PLEKHF2, PLEKHM1, PLIN3, PLOD2, PLOD3, PLXNB3, PNISR, PNMA1, PNRC2, POGZ, POLDIP2, POLDIP3, POLK, POLR2F, POLR3B, POMK, POU2F1, PPARD, PPAT, PPIH, PPIP5K2, PPM1A, PPM1D, PPM1G,
PPM1K, PPP1R10, PPP1R12A, PPP1R15A, PPP1R9B, PPP2CA, PPP2R1A, PPP2R1B, PPP2R5B, PPP2R5C, PPP2R5D, PPP3CA, PPP4R3A, PPP6R1, PPTC7, PPWD1, PRC1, PRDM10, PRDM2, PRKAR1A, PRKCD, PRKCI, PRKD3, PRKRA, PRLR,
PRPS1, PRR14L, PRR3, PRRC2C, PSMB7, PSMD2, PSMD3, PSMD7, PTDSS1, PTP4A2, PTPN1, PTPN23, PTPRF, PTPRJ, PTPRK, PTPRU, PUM1, PUM2, PURA, PURB, PWWP2A, PXDN, PXN, PYGL, PYURF,
QKI, QRICH1, QSER1, R3HDM2, RAB11FIP4, RAB1B, RAB20, RAB21, RAB22A, RAB23, RAB2B, RAB34, RAB3D, RAB3GAP1, RAB6B, RAB7A, RACGAP1, RAD17, RAD21, RAD51AP1, RAD54L2, RAF1, RALGAPB, RAP2A, RASSF4,
RASSF8, RB1CC1, RBBP5, RBBP7, RBM12, RBM12B, RBM14, RBM15, RBM17, RBM18, RBM25, RBM27, RBM33, RBM39, RBM5, RBSN, RBX1, RC3H1, RC3H2, RCN2, RCOR1, RECQL4, REL, RER1, REST,
RFX7, RGL2, RGS1, RHOA, RHOB, RHOBTB2, RHOQ, RIC8A, RIDA, RING1, RIPK1, RLF, RLIM, RMDN3, RNF10, RNF103, RNF111, RNF145, RNF157, RNF167, RNF169, RNF19A, RNF20, RNF220, RNF34,
RNF8, RNH1, RNMT, RO60, RORA, RPA1, RPIA, RPL31, RPL35A, RPN1, RPRD1A, RPRD2, RPS14, RPS19, RPS21, RPS8, RREB1, RRP12, RRP7A, RTF2, RTN3, RUFY2, RUVBL1, S100A14, SACK1G,
SACM1L, SAE1, SAFB, SAMD4A, SAP130, SAR1A, SBNO1, SC5D, SCAF8, SCAMP5, SCD, SCD5, SCN2A, SCN8A, SCRN1, SDE2, SEC16A, SEC23A, SEC24D, SEC61A1, SEC61G, SEL1L, SEMA3F, SEMA4D, SEMA5A,
SEMA6D, SENP3, SENP5, SENP6, SERINC1, SERPINE1, SERTAD4, SESN1, SESN3, SETD1A, SETD5, SETSIP, SETX, SF3B3, SFXN1, SGK1, SGSM3, SH3BGRL2, SH3BP4, SH3PXD2A, SH3RF1, SHCBP1, SHMT2, SIAH1, SIN3A,
SIN3B, SIPA1L2, SIPA1L3, SIRPA, SIRT7, SKIC2, SKIL, SKP1, SLAMF7, SLC12A2, SLC25A14, SLC25A23, SLC25A38, SLC25A39, SLC25A4, SLC2A1, SLC35A3, SLC35B2, SLC35H1, SLC39A13, SLC39A6, SLC3A2, SLC44A1, SLC4A4, SLC52A2,
SLC5A3, SLC6A6, SLC6A9, SLC71A1, SLC7A1, SLC7A2, SLC9A1, SLF2, SLTM, SMAD2, SMAD4, SMAD5, SMARCA2, SMARCA4, SMARCC2, SMARCD2, SMC5, SMCR8, SMG5, SMG8, SMG9, SMYD5, SNAPC5, SND1, SNRNP200,
SNRNP70, SNRPC, SNRPD1, SNRPD3, SNU13, SNX3, SNX30, SOCS4, SOCS7, SORBS2, SP1, SPAG5, SPART, SPATA13, SPATA2, SPATS2L, SPECC1L, SPEN, SPINT1, SPOPL, SPPL3, SPRY1, SPRY4, SPTBN1, SPTLC2,
SQSTM1, SRCAP, SRF, SRM, SRPK2, SRPX, SRRT, SRSF2, SRSF4, SRSF5, SS18, SSH2, SSX2IP, ST14, ST3GAL1, ST8SIA4, STARD10, STARD13, STARD4, STARD7, STARD9, STAT3, STAT5B, STAT6, STAU1,
STBD1, STEAP2, STIM2, STK38, STK38L, STT3A, STX17, STX3, STX6, SUGP2, SUGT1, SUPT20H, SUPT5H, SUSD6, SV2A, SYBU, SYMPK, SYNCRIP, SYNE2, SYNE3, SYNRG, SYT17, SYT4, TACC1, TADA2A,
TAF10, TAF15, TAF4B, TAF8, TAF9B, TAGLN, TANC1, TANK, TAOK1, TARDBP, TARS1, TASOR2, TBC1D20, TBL2, TBR1, TCEAL1, TCF24, TCF25, TCF3, TEAD1, TENT5C, TEP1, TERF2, TERF2IP, TES,
TET2, TEX2, TFAP2C, TFB1M, TFRC, TGFBR2, TGIF1, THOC2, THOC7, THSD4, THUMPD1, TIAL1, TIMELESS, TIMM21, TIMM23, TLE5, TLN2, TM4SF1, TM7SF3, TMBIM1, TMCC1, TMED10, TMED7, TMEFF1, TMEM106C,
TMEM127, TMEM131L, TMEM164, TMEM201, TMEM209, TMEM259, TMEM43, TMEM50A, TMEM50B, TMEM65, TMEM97, TMF1, TMOD3, TMPO, TMSB10, TMTC3, TMX1, TNFAIP3, TNFRSF1A, TNIK, TNPO2, TNPO3, TNRC6B, TNRC6C, TOB1,
TOB2, TOM1, TOMM20, TOMM40, TOP1MT, TOP2A, TOR1AIP2, TP53BP1, TPRA1, TRA2B, TRAK2, TRAPPC2, TRAPPC3, TRIM25, TRIM28, TRIM32, TRIM36, TRIM37, TRIM71, TRIP12, TRMT5, TRPS1, TRRAP, TSC2, TSKU,
TSLIG3B, TSPAN3, TSPYL2, TSPYL4, TSR1, TSR2, TTC9, TTL, TTN, TUBA4A, TUBB, TULP4, TUT1, TXNRD1, TYW3, UAP1, UBA1, UBA2, UBAP2L, UBE2D1, UBE2H, UBE2L3, UBE2R2, UBE2V2, UBE2W,
UBN1, UBQLN2, UBTF, UBXN4, UFD1, UFL1, UHMK1, UNC13B, UPF1, UPF2, URGCP-MRPS24, UROS, USO1, USP10, USP22, USP32, USP33, USP37, USP42, USP53, USP7, USP9X, USP9Y, UTP20, UTP25,
UVRAG, VAPA, VAPB, VASH1, VDAC1, VDAC2, VDAC3, VEGFA, VEZF1, VHL, VIPAS39, VIRMA, VPS26B, VPS33A, VPS35, VPS39, VTI1B, VXN, WAC, WASF2, WASHC4, WASL, WDR20, WDR3, WDR73,
WDTC1, WEE1, WIPF2, WLS, WNK1, WSB2, XPO1, XPO4, XPO7, XPOT, XYLT2, YES1, YIPF5, YLPM1, YPEL5, YTHDC1, YTHDF3, YWHAB, YWHAG, YWHAQ, YWHAZ, YY1, ZBED1, ZBED4, ZBTB1,
ZBTB18, ZBTB2, ZBTB20, ZBTB22, ZBTB34, ZBTB41, ZC3H11B, ZC3H18, ZC3H4, ZCCHC8, ZDHHC17, ZDHHC20, ZDHHC21, ZDHHC7, ZEB2, ZER1, ZFAND5, ZFHX3, ZFHX4, ZFP36L1, ZFR, ZFX, ZFYVE9, ZHX1, ZHX3,
ZKSCAN1, ZKSCAN3, ZKSCAN4, ZMAT2, ZMPSTE24, ZMYM2, ZMYM3, ZMYM6, ZMYND19, ZNF106, ZNF121, ZNF134, ZNF140, ZNF146, ZNF175, ZNF180, ZNF200, ZNF207, ZNF212, ZNF221, ZNF224, ZNF226, ZNF227, ZNF234, ZNF24,
ZNF254, ZNF266, ZNF362, ZNF383, ZNF41, ZNF410, ZNF419, ZNF426, ZNF428, ZNF438, ZNF44, ZNF440, ZNF443, ZNF451, ZNF460, ZNF462, ZNF468, ZNF484, ZNF486, ZNF506, ZNF507, ZNF518B, ZNF532, ZNF548, ZNF561,
ZNF564, ZNF567, ZNF587B, ZNF592, ZNF607, ZNF609, ZNF615, ZNF622, ZNF623, ZNF638, ZNF641, ZNF652, ZNF655, ZNF664, ZNF700, ZNF704, ZNF711, ZNF714, ZNF718, ZNF721, ZNF723, ZNF740, ZNF749, ZNF770, ZNF778,
ZNF780B, ZNF789, ZNF805, ZNFX1, ZNHIT1, ZSCAN22, ZSWIM6, ZSWIM8, ZW10

Targets supported by HITS-CLIP, PAR-CLIP, qCLASH (459):
CNNM2 GLO1 NOL4L FUCA2 ATXN10 PRRC2A SMG1 PPP2CB ACIN1 PRDX3 ZNF680 RPN2 CBX6 MSL1 TET3 HNRNPA3 GNAS ANP32A PNRC1 SEC23IP PIK3C3 RNF43 YWHAE NF1 SRPRA
MKNK2 HNRNPA1 PDIA3 CHUK NEU1 RNF213 MDH1 PDIA6 SMC1A SOD1 TICRR MARCKSL1 CPSF4 PAICS SETD1B SEC24C RDH11 VPS4B STXBP5 AKAP10 PREPL NUP155 ADAM9 ZDHHC18 PAWR
LMLN SELENOS USP15 BPTF OBI1 ZNF430 ZFP37 MT2A SPAG9 IQGAP1 FAM219A TMEM33 B4GAT1 EIF3M ING3 SECISBP2L CDC50A ZNF732 ZNF99 NUP50 MDM2 AHSA1 RETREG2 SLC20A1 RIC1
EZR PRPF8 RTCB MIA3 PPIB TOMM70 CBL EIF1 RAB11FIP2 FN1 GALNT10 TMC7 TRIM24 BTRC LEPROT ARFGEF2 SUCO KMT2A YBX3 ZBED6 METAP2 CPOX MED13 RBM22 EPAS1
CIC ZNF292 DUSP5 CHP1 ZNF257 DDI2 GFPT1 MARS1 PLCG2 HACL1 RPL37A NFKB2 ACVR2B H1-2 RAP2B PHF8 ATP6V1B2 H4C15 ARID4B ABCC4 TXNDC5 CRIM1 SLC35F5 ARRDC3 BAZ2A
SS18L1 FLNB H2AZ2 GIT2 CCNF NFE2L1 ARCN1 ZNF12 FAM120A SNRPE SAMD8 DCBLD2 ACTN1 PSD3 TBC1D10B ALMS1 AGPAT5 PSMB2 PPME1 RPLP1 SRSF1 DYRK2 YARS1 CDC42BPB BIRC6
